microRNA set: IRF4
Species: Homo sapiens
Database: miEAA, NPInter mature

microRNAs (1):
hsa-miR-26a-2-3p
